Organism: Homo sapiens
Source: Enrichr library Rummagene signatures
Set type: gene sets mined from supplementary tables of open-access papers
Resource: https://rummagene.com/

Labelled up (1828):
AACS, ABCA12, ABHD11, ABHD14B, ABHD5, ABLIM1, ABR, ABRACL, ACAA1, ACAD9, ACADS, ACE2, ACKR2, ACKR4, ACP7, ACSBG1, ACSL3, ACSM1, ACSM3, ACSS1, ACTR1B, ADAM15, ADAM19, ADAM9, ADAMTS15,
ADD3, ADGRF1, ADGRF4, ADGRG2, ADI1, ADSS1, ADTRP, AEBP2, AFDN, AFTPH, AGMAT, AGPAT2, AGPAT5, AGR2, AGTRAP, AHNAK, AHNAK2, AIFM3, AIG1, AIM2, AIMP1, AJM1, AK2, AK4, AK4P3,
AKAP13, AKR1B10, AKR1B15, ALAD, ALAS1, ALDH1A3, ALDH1L1, ALDH2, ALDH3B2, ALDOA, ALKAL2, ALKBH7, AMER1, AMN, AMOT, ANAPC5, ANGPTL4, ANK3, ANKRD22, ANKRD35, ANKRD9, ANO6, ANPEP, ANTKMT, ANXA1,
ANXA2, ANXA2P2, ANXA5, ANXA8, ANXA8L1, AP1AR, AP1G2, AP2A2, APOC1, APOE, APOL1, APOL2, APOL6, APRT, AQP5, ARAP2, AREG, ARF6, ARFGAP3, ARFGEF3, ARGLU1, ARHGAP24, ARHGAP27, ARHGAP28, ARHGAP32,
ARHGAP8, ARHGDIB, ARHGEF10L, ARHGEF12, ARHGEF9, ARID5B, ARL6IP5, ARL8B, ARMCX3, ARMCX6, ARPC1B, ARPC3, ARRB1, ARRDC1, ARRDC2, ARRDC3, ARRDC4, ASB9, ASPH, ASPHD1, ATAD3A, ATAD3B, ATAD3C, ATF3, ATF4,
ATF7, ATL2, ATOSA, ATOX1, ATP11A, ATP1A1, ATP1B1, ATP5F1B, ATP5F1C, ATP5F1D, ATP5F1E, ATP5F1EP2, ATP5MC2, ATP5ME, ATP5MG, ATP5MGL, ATP5PB, ATP6V0A4, ATP6V1A, ATP6V1C2, ATP6V1G1, ATP8B1, AUH, AWAT2, AZGP1,
B2M, B3GALT5, B3GNT3, B3GNT5, B4GALT1, BAALC, BACH1, BAG1, BAIAP2, BAIAP2L1, BARX2, BATF, BAZ1A, BAZ2B, BBC3, BBLN, BBOX1, BCL2L10, BCL2L11, BCL9L, BFSP1, BHLHE41, BICDL2, BID, BIRC3,
BLNK, BLOC1S2, BMAL2, BMP3, BNIPL, BOK, BRK1, BSPRY, BST2, BTBD8, BTC, BTF3, BTG1, BTG2, C1QBP, C2CD4B, C2CD4D, CA13, CA2, CA3, CA9, CADPS2, CALCOCO2, CALCRL, CALM1,
CALML3, CALML5, CAMK1D, CAMK2D, CAMK2N1, CAMP, CAPG, CAPN1, CAPN2, CAPNS1, CAPNS2, CARD14, CARD9, CARHSP1, CASK, CASP4, CASP5, CAST, CASZ1, CAT, CATSPERB, CBLC, CCDC120, CCDC126, CCDC14,
CCDC159, CCDC160, CCDC186, CCDC192, CCDC57, CCDC71L, CCDC9B, CCL17, CCL20, CCL28, CCN6, CCND1, CCNDBP1, CCPG1, CCSER1, CCSER2, CD14, CD151, CD164, CD24, CD2AP, CD44, CD46, CD55, CD82,
CDC14A, CDC37L1, CDC42, CDC42BPB, CDC42EP1, CDC42EP5, CDC42SE1, CDH1, CDKN1A, CDKN2A, CDKN2B, CEACAM1, CEACAM5, CEACAM6, CEACAM7, CEBPA, CEBPB, CEBPD, CERS3, CERS4, CES4A, CFAP126, CFAP65, CFAP68, CFAP70,
CFD, CFI, CFLAR, CFTR, CGN, CGNL1, CHADL, CHCHD10, CHDH, CHIC2, CHKA, CHMP2A, CHMP3, CHMP4B, CHMP4BP1, CHMP4C, CHP1, CHP2, CHPT1, CHST5, CHST6, CHST9, CIB1, CIDEA, CINP,
CISD3, CITED2, CITED4, CLASRP, CLCA2, CLCA4, CLCN3, CLDN1, CLDN3, CLDN4, CLDN7, CLDN8, CLDND2, CLIC3, CLIC6, CLINT1, CLIP1, CLPSL2, CLSTN3, CLUH, CMAS, CMPK1, CMTM7, CMYA5, CNFN,
CNGA1, CNKSR3, COA8, COBL, COBLL1, COMMD7, COMT, COMTD1, COPS2, COQ4, CORO1C, COX14, COX4I1, COX5A, COX5B, COX6B1, COX7A1, COX7B, COX7C, COXFA4L2, CP, CPD, CPEB3, CPNE3, CPNE5,
CPTP, CRACDL, CRACR2A, CRACR2B, CREB3L2, CREB5, CREG1, CRIP1, CRIP2, CRYAB, CRYBG3, CSN3, CSRNP1, CSRNP3, CST3, CST6, CSTB, CTAGE1, CTAGE15, CTAGE4, CTAGE6, CTAGE8, CTAGE9, CTHRC1, CTNNBIP1,
CTNND1, CTSC, CTSD, CTSS, CTTN, CUTA, CX3CL1, CXCL1, CXCL16, CXCL17, CXCL2, CXCL3, CXCL5, CXCL6, CXCR2, CYB561, CYB5A, CYB5R2, CYBA, CYC1, CYLD, CYP2F1, CYP2F2P, CYP4B1, CYP4F22,
DAAM1, DAG1, DAP3, DAPK2, DAPP1, DBI, DBNDD1, DCBLD1, DCHS2, DCPS, DCXR, DDB1, DDI2, DDIT4, DDRGK1, DDT, DDTL, DEAF1, DEFB1, DEGS2, DENND11, DENND1B, DEPP1, DEPTOR, DESI1,
DGAT2, DHCR24, DHRS1, DHRS2, DHX32, DIAPH2, DIPK2A, DLGAP4, DMAC1, DMBT1, DMD, DMKN, DNAAF1, DNAI3, DNAJB12, DNAJC1, DNAJC21, DNAJC4, DNASE1L3, DNASE2B, DNER, DOCK9, DOP1A, DOP1B, DPP7,
DPYSL3, DSC2, DSC3, DSG1, DSP, DSTN, DTNA, DTNB, DTX2, DTX4, DUSP1, DUSP10, DUSP2, DUSP22, DUSP8, DYNLT1, DYNLT3, EBPL, ECH1, ECHDC3, EDA, EDDM13, EDF1, EDN1, EEA1,
EEF1A1, EEF1A1P5, EEF2, EEIG1, EEIG2, EFNA1, EFNA5, EFNB2, EFR3A, EGFR, EGR2, EGR3, EHBP1, EHF, EI24, EIF2A, EIF2D, EIF2S3, EIF2S3B, EIF3D, EIF3E, EIF3F, EIF3H, EIF3J, EIF3K,
EIF3L, EIF3M, EIF4A2, EIF4B, EIF4EBP1, EIF5B, ELAPOR1, ELF1, ELF2, ELF3, ELF5, ELK4, ELMO3, ELMOD3, ELN, ELOVL1, EML4, EMP1, ENAH, ENPP2, ENPP3, ENSA, EPB41L4A, EPB41L4B, EPHX2,
EPHX3, EPN3, ERBB2, ERBB3, ERGIC3, ERN1, ERO1A, ERP27, ERP29, ESM1, ESPN, ESRP2, ESRRA, ETFB, ETFRF1, ETHE1, ETV6, EVPL, EXOC1, EXOSC4, EYA2, EZR, F11R, F2R, FABP6,
FADS6, FAM110A, FAM114A1, FAM120B, FAM124A, FAM135A, FAM174B, FAM174C, FAM219B, FAM221B, FAM229A, FAM241A, FAM3B, FAM3D, FAM43A, FANCD2OS, FANK1, FARP1, FASN, FAU, FAXDC2, FBLN7, FBP1, FBXL16, FBXO3,
FBXO34, FBXW11, FBXW5, FETUB, FGD3, FGFR3, FGGY, FHIT, FIS1, FKBP1A, FKBP1C, FLNB, FMO2, FMO5, FNBP1L, FNIP2, FNTA, FOLH1, FOLH1B, FOS, FOSL2, FOXC1, FOXE1, FOXI1, FOXN1,
FOXO1, FOXO3, FOXQ1, FRAT2, FRK, FRMPD3, FTH1, FUCA2, FURIN, FUT2, FUT2BP, FXYD3, FXYD5, FZD3, G6PD, GABARAPL1, GABARAPL3, GABRB2, GABRE, GABRP, GAL, GALK1, GALNT12, GALNT6, GAREM1,
GARIN4, GAS2L1, GAS7, GATA3, GATM, GBP1, GBP2, GBP3, GCC2, GCNT3, GCNT4, GCOM1, GDF15, GDF5, GDPD1, GDPD5, GFER, GFRA3, GFUS, GGCT, GGT6, GID8, GIPC1, GJB3, GJC3,
GK5, GLIS3, GLRX, GLTP, GM2A, GMDS, GNA15, GNAS, GNG5, GNG5B, GNL3, GNPTAB, GOT1, GPAT2, GPI, GPR146, GPR157, GPR160, GPR39, GPR87, GPRC5A, GPX3, GPX4, GRB7, GRHL1,
GRIA2, GRK2, GRN, GSDMA, GSDMC, GSE1, GSTK1, GUCY1A1, GUCY1B1, GULP1, GXYLT2, GYG1, H1-2, H2AC25, H2AC4, H2AC8, H2AJ, H2BC18, H2BC5, H3-3A, H3-5, H4C1, H4C11, H4C12, H4C13,
H4C14, H4C15, H4C16, H4C2, H4C3, H4C4, H4C5, H4C6, H4C8, H4C9, HADHA, HCAR2, HCAR3, HDAC10, HDDC3, HDHD3, HDLBP, HEBP1, HEBP2, HECTD1, HERC4, HERC6, HERPUD1, HES1, HES2,
HHAT, HIGD2A, HIGD2B, HINT3, HIP1R, HIPK2, HK1, HM13, HMGA1, HNMT, HOMER2, HOPX, HRK, HSBP1L1, HSD11B2, HSD17B1, HSD17B2, HSD17B8, HSH2D, HSPA4L, HTATIP2, HYCC2, ICA1, ICOSLG, ID1,
ID2, ID3, IDH1, IER2, IER5L, IFFO2, IFI35, IFI44L, IFNGR1, IFT172, IGBP1, IGBP1C, IGF2BP3, IGHMBP2, IKBKE, IKZF2, IKZF3, IL17RC, IL19, IL1R1, IL1RN, IL20RA, IL34, IL36R, IL4R,
IL6R, IMPDH2, INAFM2, INHBB, INPP5J, INSR, IPMK, IQANK1, IQCK, IQGAP2, IQSEC2, IRF2, IRF2BP2, IRF5, IRX3, ISG15, ISOC2, ISYNA1, ITGB8, ITPRID2, ITPRIPL1, ITSN2, JARID2, JDP2, JMJD1C,
JMJD4, JTB, JUND, JUP, KBTBD3, KCNAB1, KCNB1, KCNJ15, KCNK1, KCNK6, KCNMA1, KCNN4, KDM5B, KIAA1549, KIAA1671, KIAA2013, KIDINS220, KIF1B, KIF1C, KIT, KLF10, KLF6, KLF9, KLHDC7B, KLHDC8B,
KLHL24, KLK10, KLK11, KLK5, KLK6, KLK7, KLK8, KLRG2, KMT2C, KNOP1, KRT10, KRT16, KRT18, KRT19, KRT23, KRT6A, KRT6B, KRT6C, KRT7, KRT75, KRT78, KRT79, KRT8, KRT80, KRT81,
KRTCAP3, KRTDAP, LACC1, LAMB2, LAMTOR2, LAP3, LARP1, LBH, LCN2, LDAF1, LDAH, LEMD1, LENG8, LENG9, LGALS3, LGALS3BP, LGALS7, LGALS7B, LHFPL2, LIMCH1, LIMK1, LIPH, LITAF, LLGL2, LMBRD1,
LMCD1, LMTK3, LNPK, LNX1, LPO, LRATD1, LRATD2, LRG1, LRIG3, LRP10, LRP11, LRRC1, LRRC26, LRRC75A, LRRC8B, LRRC8E, LRRFIP1, LRRFIP2, LRRK2, LSM11, LSM6, LTBR, LTF, LURAP1L, LXN,
LYN, LYPD3, LYPLA1, LYSMD2, MAB21L3, MACC1, MAFF, MAFK, MAGIX, MAMDC2, MAML3, MANBA, MANSC1, MAOA, MAP1LC3B, MAP1LC3B2, MAP2K3, MAP3K1, MAP4, MAPKAPK3, MAPT, MARCKS, MARCKSL1, MARK2, MAST4,
MAX, MB, MBP, MBTD1, MC5R, MCCC1, MCEE, MCF2L, MCL1, MCOLN3, MCRIP2, MDH2, MEAF6, MEIS2, MESP2, METAP2, METRN, METRNL, METTL25, MFGE8, MFN1, MFSD1, MFSD6, MFSD6L, MGLL,
MGP, MGST1, MGST2, MIA, MIA2, MICOS13, MID1IP1, MIMS2, MINDY1, MIOS, MKNK2, MKRN2OS, MLIP, MLPH, MMEL1, MMP7, MOGAT2, MOSPD2, MPC1, MPG, MPHOSPH6, MPHOSPH8, MPST, MPV17L, MPZL3,
MR1, MRPL12, MRPL21, MRPL23, MRPL36, MRPL54, MRPS12, MRPS33, MRPS34, MRPS35, MRRF, MSMB, MTHFD2L, MTIF2, MTIF3, MTMR12, MTSS1, MTUS1, MUC1, MUC15, MUC16, MUC4, MUC5AC, MUC5B, MXI1,
MYBPC1, MYD88, MYH9, MYO5B, MYO5C, MYZAP, N4BP1, N4BP2L2, NAA10, NAAA, NAALADL2, NACA, NADK, NADSYN1, NAGK, NAMPT, NBDY, NBEAL1, NCALD, NCCRP1, NCMAP, NCOA3, NCOA4, NCOA7, NDRG1,
NDRG2, NDUFA1, NDUFA10, NDUFB5, NDUFS6, NDUFS7, NDUFV1, NDUFV3, NEBL, NECAB3, NECTIN4, NEIL1, NET1, NEURL3, NFATC2, NFATC3, NFE2L3, NFIA, NFKBIA, NFKBIZ, NGEF, NHERF1, NHERF2, NHSL3, NIBAN1,
NIBAN2, NIPAL2, NIPAL4, NIPBL, NME1-NME2, NME2, NME2P1, NME3, NMI, NOA1, NOB1, NOD2, NOL4L, NOP53, NOS1AP, NOTCH2, NOTCH3, NOXA1, NPDC1, NPW, NPY1R, NR1H3, NR2F6, NR3C1, NRBF2,
NSA2, NT5C2, NTAN1, NTN4, NUDT22, NUDT7, NUDT8, NUFIP2, NUPR1, NUS1, NWD1, NXPH4, NYNRIN, OAS2, OAT, OAZ3, OCIAD2, OCLN, ODAM, ODF2L, OGFRL1, OGT, OLA1, OLAH, OLFM4,
OR7A10, OR7A17, ORAI1, OSBPL1A, OSBPL2, OSTF1, OVOL1, OXA1L, OXLD1, P2RY2, P4HB, PABPC1, PABPC3, PAK3, PAK4, PALMD, PAM, PANK3, PARD6B, PARP10, PARP14, PARP3, PARP4, PARVA, PAXX,
PCBD1, PCBP4, PCDH1, PCDH8, PCMTD1, PDCD4, PDE3B, PDE4B, PDHA1, PDK4, PDP1, PDZK1IP1, PEDS1, PEDS1-UBE2V1, PEF1, PELI2, PEPD, PER1, PERM1, PERP, PEX11A, PEX13, PF4, PF4V1, PGAP4,
PGBD5, PGD, PGLS, PGM2, PGPEP1, PHEX, PHF10, PHF11, PHLDA2, PIGR, PIK3AP1, PIK3C2G, PIK3IP1, PIK3R1, PIM3, PINK1, PIP, PIP5K1B, PITX1, PJA2, PKIA, PKP2, PLA2G4F, PLA2R1, PLAAT3,
PLAG1, PLAUR, PLCB1, PLCB4, PLCD1, PLCG2, PLD1, PLEKHA6, PLEKHA7, PLEKHB1, PLEKHG6, PLEKHH3, PLEKHN1, PLEKHS1, PLLP, PLPP2, PLSCR1, PLXDC2, PLXNA3, PLXNB2, PNPLA2, PNPLA7, PNRC1, PODXL, POLD4,
POLR2I, POLR2J, POLR2J2, POLR2J3, POLR2M, PON3, POU2AF3, POU2F3, POU5F1, POU5F1B, PPA1, PPARGC1A, PPARGC1B, PPCS, PPDPF, PPFIBP2, PPIC, PPM1B, PPM1K, PPM1L, PPP1CB, PPP1R14B, PPP1R16A, PPP1R3B, PPP1R3D,
PPP2R3A, PPP2R5A, PRELID3B, PRICKLE1, PRICKLE2, PRKAA2, PRKAR2B, PRLR, PROM2, PROS1, PRPSAP1, PRR13, PRR27, PRRG4, PRSS16, PRSS27, PRSS8, PSCA, PSD4, PSG1, PSG3, PSG4, PSG6, PSG7, PSG8,
PSG9, PSMB8, PSMD7, PSME4, PSMG2, PTCHD1, PTGER1, PTGER3, PTGES, PTK6, PTPN18, PTPRF, PTRHD1, PTTG1IP, PUS10, PXK, PXMP4, PYCARD, PYURF, R3HDM2, R3HDM4, RAB11FIP1, RAB13, RAB15, RAB17,
RAB25, RAB27B, RAB29, RAB38, RAB3D, RAB40A, RAB40AL, RAB40B, RAB40C, RAB4A, RAB5A, RAB9A, RABGAP1L, RACK1, RAD51B, RAET1E, RAET1G, RAET1L, RAI14, RALB, RALGAPA2, RAMAC, RAMACL, RAP1A, RAP1GAP,
RAP1GDS1, RAP2B, RAPH1, RARRES1, RASA3, RASA4, RASA4B, RASD1, RASEF, RASGEF1B, RASSF10, RASSF4, RASSF5, RASSF6, RASSF7, RBBP8NL, RBM47, RBMS1, RCAN3, RDH12, REEP3, REEP5, REEP6, REL, RELCH,
REPIN1, REPS2, RERG, REX1BD, REXO2, RGL2, RGMA, RGS10, RHBDF1, RHBDL2, RHCG, RHOC, RHOU, RHOV, RHPN2, RHPN2P1, RIGI, RILP, RIMS2, RIN1, RINL, RIOK3, RIOX2, RIPK2, RIPK3,
RNASET2, RNF103-CHMP3, RNF128, RNF130, RNF152, RNF183, RNF186, RNF19A, RNF207, RNF208, RNF213, RNF223, RNF24, RNF7, RNPC3, RNPEPL1, ROPN1, ROPN1B, RORC, RRAGD, RRP1, RSAD2, RSL1D1, RSRP1, RTN3,
RTN4RL1, RTP4, RUFY3, RXRA, S100A1, S100A11, S100A16, S100A2, S100A6, S100A7, S100A7A, S100A7P3, S100A8, S100A9, SAA1, SAA2, SAMD10, SAMD13, SAMHD1, SATB1, SBF2, SBSN, SCARB1, SCD, SCGB3A1,
SCNN1A, SCP2, SDC4, SDHD, SDR16C5, SDSL, SEC11C, SEC31B, SECTM1, SELENOP, SEMA4B, SERF2, SERINC2, SERP1, SERPINA3, SERPINB1, SERTAD4, SESN1, SESTD1, SETD7, SFRP1, SFXN3, SFXN4, SGMS1, SGMS2,
SGSH, SGSM2, SGSM3, SH3BGRL, SH3BGRL2, SH3BGRL3, SH3BP4, SH3GLB1, SH3RF1, SH3YL1, SHANK2, SHC4, SHMT2, SHTN1, SIAE, SIL1, SIPA1L1, SIRT5, SLC12A7, SLC12A8, SLC13A2, SLC15A2, SLC16A11, SLC16A3, SLC16A5,
SLC17A5, SLC23A1, SLC25A23, SLC25A35, SLC25A37, SLC25A43, SLC26A2, SLC28A3, SLC29A2, SLC2A10, SLC31A1, SLC33A2, SLC34A2, SLC35E1, SLC35F2, SLC38A1, SLC38A2, SLC39A2, SLC39A4, SLC39A8, SLC43A2, SLC44A3, SLC46A3, SLC4A11, SLC4A4,
SLC5A1, SLC5A6, SLC67A1, SLC6A14, SLC6A4, SLC75A1, SLC9A1, SLC9A7, SLCO4C1, SLFN5, SLITRK6, SLPI, SLX9, SMAP1, SMCO4, SMDT1, SMIM1, SMIM13, SMIM22, SMPD2, SMPDL3A, SMPDL3B, SNORC, SNX3, SNX31,
SNX7, SOAT1, SOD2, SORL1, SOS2, SOX10, SOX11, SOX13, SOX7, SOX9, SP100, SP140, SP140L, SPACDR, SPAG4, SPARCL1, SPATA13, SPATA18, SPATA6L, SPATS2L, SPDEF, SPG11, SPINK5, SPINT1, SPIRE1,
SPNS2, SPON2, SPOPL, SPR, SPRING1, SPTLC2, SQOR, SQSTM1, SRCIN1, SRD5A3, SREBF1, SRPK1, SRPRA, SRPRB, SRRM2, SRSF8, SSH3, SSR4, ST3GAL1, ST3GAL4, ST6GALNAC1, ST6GALNAC4, ST8SIA1, STAMBPL1, STAP2,
STAT3, STAT6, STEAP3, STEAP4, STK17B, STK40, STMND1, STRBP, STRN, STX12, STX19, STX3, STXBP3, STYK1, SUCLG1, SUCLG2, SUDS3, SULF2, SUSD4, SV2C, SVIL, SVOPL, SYBU, SYCE1L, SYDE2,
SYNE4, SYNGR1, SYNJ2, SYTL1, SYTL3, SYTL4, TACSTD2, TAF1D, TAGLN2, TALDO1, TANC2, TANK, TAPBP, TAPBPL, TARBP1, TAS2R19, TAS2R20, TAS2R30, TAS2R31, TAS2R33, TAS2R36, TAS2R43, TAS2R45, TAS2R46, TAS2R50,
TBC1D22B, TBC1D24, TBC1D4, TBC1D8, TBX3, TC2N, TCAF2, TCAF2C, TCEA3, TCF25, TCIM, TCTA, TECPR2, TEN1, TENT5A, TEX264, TFCP2L1, TGFB2, TGM5, THAP4, THEM6, THEMIS2, TIMM13, TIMM9, TIMP4,
TIRAP, TJP1, TJP3, TKT, TLCD1, TLE4, TLR1, TLR2, TLR3, TLR5, TLR6, TM4SF1, TM9SF2, TMBIM6, TMC4, TMC5, TMCC1, TMCO4, TMED10, TMED3, TMED5, TMEM102, TMEM123, TMEM135, TMEM141,
TMEM145, TMEM150A, TMEM154, TMEM179B, TMEM210, TMEM213, TMEM219, TMEM223, TMEM256, TMEM270, TMEM38A, TMEM40, TMEM41A, TMEM45A, TMEM50A, TMEM54, TMEM61, TMEM63A, TMEM71, TMEM79, TMEM87A, TMEM91, TMEM9B, TMF1, TMOD3,
TMPRSS11E, TMPRSS13, TMPRSS2, TMSB4X, TMUB1, TNFAIP2, TNFAIP3, TNFAIP8, TNFRSF12A, TNFRSF14, TNFRSF21, TNFSF10, TNFSF11, TNIP1, TNK1, TOB1, TOM1, TOM1L2, TOMM20, TOMM7, TOP1MT, TP53I11, TPD52L1, TPM1, TPRN,
TPT1, TPT1P8, TRAK1, TRHDE, TRIB1, TRIL, TRIM14, TRIM17, TRIM2, TRIM29, TRIM35, TRIM38, TRIM47, TRIM6, TRIP6, TSC22D2, TSGA10IP, TSHZ2, TSLIG3C, TSPAN13, TSPAN15, TSPAN33, TSPO, TTC22, TTLL4,
TTYH1, TWF2, TXN, TXN2, TXNIP, TYMP, UBA52, UBA7, UBAC2, UBALD2, UBC, UBE2E1, UBE2E2, UBE2H, UBE2J1, UBE2L6, UBXN1, UCHL3, UFC1, ULK3, UNC13D, UNC93B1, UPK3BL1, UQCC2, UQCRB,
UQCRC2, UQCRFS1, UQCRFS1P1, UQCRH, UQCRHL, USP2, USP53, USP54, VAMP8, VAT1, VEGFC, VGLL1, VMP1, VNN1, VPS13C, VPS28, VSIG10L2, VSIG2, VTCN1, VWA5A, WASL, WBP2, WDR27, WDR31, WDR77,
WDR82, WEE1, WFDC2, WIPI1, WWP2, XAF1, XBP1, XDH, XPNPEP1, XYLB, YARS2, YBX3, YPEL2, YPEL3, YPEL5, YWHAQ, ZBTB20, ZBTB38, ZBTB44, ZBTB7B, ZBTB7C, ZC3H12A, ZC3H8, ZDHHC24, ZDHHC5,
ZFAND5, ZFC3H1, ZFHX2, ZFP36, ZFP36L1, ZFYVE28, ZG16B, ZMIZ1, ZMIZ2, ZNF117, ZNF235, ZNF277, ZNF436, ZNF490, ZNF524, ZNF593, ZNF595, ZNF652, ZNF708, ZNF716, ZNF718, ZNF726, ZNF728, ZNF732, ZNF750,
ZNF780A, ZNF880, ZNF90

Set: PMC9289541-Table 5.xlsx-P4 Up-Feature
Study: PMC9289541
